Organism: Homo sapiens
Source: Harmonizome dataset Pathway Commons Protein-Protein Interactions
Set type: interacting protein
Association: protein-protein associations from low-throughput or high-throughput protein-protein interaction data
Measurement: association by data aggregation

Genes (180):
ACTB ALB ALDOA ANGPT2 ANKAR ANXA2 APP ASPH ATP1A1 ATP5F1A ATP6V1G2 BOLA2 BPNT1 CAB39 CALB1 CALCOCO2 CALM1 CALU CDIPT CEP290 CKB CKM CKMT1A CNTNAP2 COL1A1
COL2A1 COL3A1 COL4A1 COL5A1 COL6A1 COL9A1 COL9A2 COL9A3 CPLX1 CRISPLD2 DCD DDAH1 DNAJA1 DNM1 DPYSL2 DRC4 DSG1 DSP DTD1 DYNLL1 ECH1 EEF1A1 EIF5A EMD ENO3
ERC2 EXOC1 EXOC4 FAR1 FBXO2 FH FLG2 FLNA FLNC FN1 FSCN1 FYCO1 FYN GAPDH GDI1 GDI2 GEMIN2 GEMIN4 GNAI1 GPC4 GRB10 GSTM1 GUK1 HADHA HADHB
HBA2 HIRIP3 HNRNPA2B1 HNRNPF HRNR HSP90AA1 HSPA5 HSPA6 HSPA8 HSPA9 HSPB1 IGHG1 IQCB1 IQGAP3 ITGA11 LDHAL6A LOX LPCAT2 LTN1 MAP1B MAPRE1 MBP MDH1 MRPL16 MSR1
MYH9 MYO1C NAP1L1 NEFM NGFR NUDT3 NUP188 OXCT1 PAFAH1B1 PCP4 PCP4L1 PEA15 PEBP1 PFDN2 PGAM1 PGD PGK1 PLP1 PPP3R1 PRDX1 PRKDC PSMA1 PSMA2 PSMA3 PSMA4
PSMA5 PSMA6 PSMA7 PSMB1 PSMB2 PSMB3 PSMB5 PSMB6 PSMB7 PTPN11 QDPR RAB14 RAB1A RAB35 RAB3C RCN2 RNH1 RRBP1 RTN4R SEC16A SERPINH1 SGPL1 SH3BGRL2 SKP1 SLC25A3
SLC5A3 SMN2 SPATA24 SQOR STXBP1 SVOPL SYN2 THBS1 TPI1 TRIM21 TUBA1A TUBA1B TUBA1C TUBA4A TUBA4B TUBB TUBB2A TUBB3 TUBB4B TUBB6 TUBB8 TWF2 UBE2K UBE2V1 UBE3B
UCHL1 VAMP2 XPOT YBX1 YWHAB

Gene list: MAG
myelin associated glycoprotein. The protein encoded by this gene is a type I membrane protein and member of the immunoglobulin superfamily. It is thought to be involved in the process of myelination. It is a lectin that binds to sialylated glycoconjugates and mediates certain myelin-neuron cell-cell interactions. Three alternatively spliced transcripts encoding different isoforms have been described for this gene. [provided by RefSeq, Nov 2010] (NCBI Entrez Gene Database, 4099)
Link: http://www.ncbi.nlm.nih.gov/gene/4099
